Set: PMC4480957-1471-2164-16-S8-S4-S1.pdf-8-PXK PXK
Species: Homo sapiens
Database: Enrichr library Rummagene kinases
Study: PMC4480957
Set type: gene sets mined from supplementary tables of open-access papers
Resource: https://rummagene.com/

Genes (14):
- ANAPC4 (anaphase promoting complex subunit 4)
- HFE (homeostatic iron regulator)
- HLA-DQA1 (major histocompatibility complex, class II, DQ alpha 1)
- HLA-DQA2 (major histocompatibility complex, class II, DQ alpha 2)
- HLA-DQB1 (major histocompatibility complex, class II, DQ beta 1)
- HLA-DQB2 (major histocompatibility complex, class II, DQ beta 2)
- HLA-DRB1 (major histocompatibility complex, class II, DR beta 1)
- HLA-DRB3 (major histocompatibility complex, class II, DR beta 3)
- HLA-DRB4 (major histocompatibility complex, class II, DR beta 4)
- HLA-DRB5 (major histocompatibility complex, class II, DR beta 5)
- PPIP5K2 (diphosphoinositol pentakisphosphate kinase 2)
- PXK (PX domain containing serine/threonine kinase like)
- ZCCHC4 (zinc finger CCHC-type containing 4)
- ZFP57 (ZFP57 zinc finger protein)
